GOBP_POSITIVE_REGULATION_OF_CHONDROCYTE_DIFFERENTIATION
Homo sapiens, MSigDB 2026.2.Hs, GO biological process

positive regulation of chondrocyte differentiation

Exact source: GO:0032332

Members (18):
PRKG2 SOX9 ACVRL1 POR HOXA11 BMPR1B GDF6 ZBTB16 PKDCC SMAD7 SOX5 LOXL2 PTGER1 SOX6 SMAD3 BMP6 ZNF219 GDF5
